Disease: Fraser syndrome 3
Species: Xenopus tropicalis
Database: Alliance of Genome Resources disease annotations
Description: A Fraser syndrome that has material basis in homozygous or compound heterozygous mutation in the GRIP1 gene on chromosome 12q14.3.
Identifier: DOID:0111406
Synonyms: FRASRS3
Parent terms: is a Fraser syndrome
Evidence codes: IEA electronic annotation

Associated genes (1):
- grip1 (glutamate receptor interacting protein 1): implicated via orthology, IEA based on GRIP1 (Hsa)
